Relations of Homo sapiens NACAD in curated interaction databases, through Pathway Commons

NACAD interacts with AGTR1 (IntAct/BioGRID) [PMID 28298427]; BTF3 (BioGRID) [PMID 33961781]; BTF3L4 (BioGRID) [PMID 33961781]; CAMK2D (IntAct) [PMID 29426014]; CBLC (IntAct/BioGRID) [PMID 21900206]; EPB41L3 (BioGRID) [PMID 33961781]; ERCC8 (IntAct) [PMID 32814053]; GRN (IntAct) [PMID 32814053]; HDAC6 (IntAct/BioGRID) [PMID 21900206]; HTT (IntAct) [PMID 32814053]; IARS1 (BioGRID) [PMID 33961781]; MAP4K2 (IntAct/BioGRID) [PMID 21900206]; NR4A1 (IntAct/BioGRID) [PMID 21900206]; NTRK1 (BioGRID) [PMID 25921289]; PTK2 (IntAct/BioGRID) [PMID 21900206]; RPS27 (IntAct/BioGRID) [PMID 21900206]; STAT3 (IntAct/BioGRID) [PMID 25814554]; TNNT1 (IntAct/BioGRID) [PMID 21900206]; TRIM67 (BioGRID) [PMID 36215168]; VAPA (IntAct/BioGRID) [PMID 28514442, 33961781]; VAPB (IntAct/BioGRID) [PMID 26186194, 28514442, 33961781]; WDR53 (IntAct/BioGRID) [PMID 28514442]; YAE1 (IntAct/BioGRID) [PMID 21900206].